GO term: negative regulation of protein localization to nucleus
Species: Sus scrofa
Database: Gene Ontology annotations
Description: Any process that stops, prevents or reduces the frequency, rate or extent of protein localization to nucleus.
Identifier: GO:1900181
Synonyms: down regulation of protein localisation to nucleus; down regulation of protein localization in cell nucleus; down regulation of protein localization in nucleus; down regulation of protein localization to nucleus; down-regulation of protein localisation to nucleus; down-regulation of protein localization in cell nucleus
Parent terms: is a regulation of protein localization to nucleus; is a negative regulation of protein localization
Regulates: negatively regulates protein localization to nucleus
Child terms with annotated genes: negative regulation of protein import into nucleus (5); negative regulation of protein localization to nucleolus (1)
Aspect: biological process
Evidence codes: IEA electronic annotation

Genes annotated directly: involved in, IEA (11):
- ILRUN (inflammation and lipid regulator with UBA-like and NBR1-like domains)
- LATS1 (large tumor suppressor kinase 1)
- LATS2 (large tumor suppressor kinase 2)
- MARK3 (microtubule affinity regulating kinase 3)
- MFHAS1 (multifunctional ROCO family signaling regulator 1)
- MTOR (mechanistic target of rapamycin kinase)
- OTUD7B (OTU deubiquitinase 7B)
- SIN3A (SIN3 transcription regulator family member A)
- TMEM98 (transmembrane protein 98)
- TRIM40 (tripartite motif containing 40)
- YWHAZ (tyrosine 3-monooxygenase/tryptophan 5-monooxygenase activation protein zeta)

Further genes annotated to more specific terms (6):
- APOD (apolipoprotein D)
- FERMT1 (FERM domain containing kindlin 1)
- MDFIC (MyoD family inhibitor domain containing)
- NFKBIA (NFKB inhibitor alpha)
- POLR1A (RNA polymerase I subunit A)
- RAB23 (RAB23, member RAS oncogene family)
